Organism: Homo sapiens
Source: Enrichr library PheWeb 2019
Set type: genes mapped to variants associated with a trait
Resource: http://pheweb.sph.umich.edu/

Genes (16):
EHD4, SEMA5A, TNFRSF25, AGMO, PABPC3, SPCS3, RGS7, ADGRL3, THSD4, CIMIP1, TRPV3, TSPAN18, LINC02911, PGRMC2, CTB-78H18.1, ASB5

Set: Polyarteritis nodosa and allied conditions
